Organism: Mus musculus
Source: miEAA, GO Annotations indirect mature

microRNAs (14):
- mmu-miR-1192
- mmu-miR-145a-5p
- mmu-miR-155-5p
- mmu-miR-1971
- mmu-miR-1981-5p
- mmu-miR-214-3p
- mmu-miR-223-3p
- mmu-miR-24-3p
- mmu-miR-27a-3p
- mmu-miR-340-5p
- mmu-miR-495-3p
- mmu-miR-5101
- mmu-miR-590-3p
- mmu-miR-690

microRNA set: cementum mineralization (GO:0071529)
